GO term: sperm mitochondrial sheath
Species: Rattus norvegicus
Database: Gene Ontology annotations
Description: The tightly packed helical sheath of ATP-producing mitochondria restricted to the midpiece of the sperm flagellum.
Identifier: GO:0097226
Parent terms: is a cellular anatomical structure; part of sperm midpiece
Aspect: cellular component
Evidence codes: IDA direct assay; IEA electronic annotation; ISO sequence orthology; ISS sequence or structural similarity

Genes annotated directly (3):
- Gk2 (glycerol kinase 2): located in, IEA; ISO
- Hsp90aa1 (heat shock protein 90 alpha family class A member 1): located in, IDA PMID:24478030
- Irgc (immunity related GTPase cinema): located in, ISS; IEA; ISO

Genes annotated directly: located in, ISO (4):
Ak2 Ppp3cc Ppp3r2 Spata33
